Transcription factor: ZNF718 (zinc finger protein 718)
Species: Homo sapiens
Database: ChEA3 tissue library, upper GI
Content: genes co-expressed with the factor in samples of this tissue

Co-expressed genes (300):
PDZK1, XX-FW81066F1.2, CDIPTOSP, MYH7, PDPK2P, FAM151A, TTN, RP11-23J9.7, PRSS51, RP11-100G15.12, OR5BK1P, CTD-2547E10.6, GPR79P, RP11-236F9.2, RP11-403P17.5, RP11-84A14.6, OR7E28P, RP11-69H7.2, RP11-403I13.9, PCBP2P1, AP005242.1, RP11-885B4.2, RP11-141C7.5, CYP4A26P, RP11-274B21.13,
DEFB109B, RP11-495P10.10, PGBD4P3, RNY4P13, MYBPC1, ACOT6, CTD-2285G11.1, UBE2L4, RBBP4P2, UBE2L2, RP11-369J21.13, ADAM21, AC096579.13, RP11-1036E20.7, KRT18P7, RAB40AL, CLDN34, SFTA3, AC010642.2, ANKRD20A17P, WHR1B, KRT18P60, PPP1R2P1, CH17-478G19.2, PDZK1P1,
TRIM17, DPPA2P4, TSSK1B, AQP2, AC007272.3, CYP4F25P, RP11-1221G12.2, MT1DP, TRGV2, SAA4, IFITM4P, AL450992.6, C5orf67, OR5BA1P, BMS1P7, RBMY2BP, TUBA3E, RBMY2CP, RBMY2DP, MED28P7, SIGLEC22P, RP11-23J9.6, AC114737.3, NUP210P3, RP11-303G3.6,
RP11-58C22.1, TMSB4XP6, RP11-690I21.3, GCSHP3, CTC-250P20.2, IGKJ2, ANTXRLP1, TRBV27, DDIT4L, AGAP13P, RP5-1173I20.1, XXBAC-BPG32J3.20, AC018804.6, HHATL, GS1-259H13.13, SAA2-SAA4, AC092835.2, RP11-392E22.5, MRPS6P2, BMS1P3, RP11-73B2.6, AC131097.4, RP3-511B24.5, IGHGP, OOSP1,
NBPF5P, GRIFIN, AC027682.1, RP11-55J15.2, IGKJ1, TUBA3D, AC003958.1, KRT41P, SNX18P26, KRTAP5-2, RP11-50E11.2, RP11-645C24.4, RP11-132M7.2, HCG22, LDC1P, RP11-96A1.4, XXBAC-BPG181B23.6, RP11-193F5.4, RP11-403F21.4, AC004381.8, AP002884.2, RP11-15B24.3, RP11-157L3.6, TSSK2, OR52V1P,
RP11-231I13.2, TRGV1, BP-2171C21.2, SPDYE18, IMPA1P1, OR8T1P, ANTXRL, OR6E1P, PFN1P10, OR5BT1P, UOX, FAM25BP, RNF2P1, RP11-262H14.11, RP11-702H23.2, HPD, RPL23AP1, SPTLC1P1, AC010547.9, NBPF7P, REG3G, RP11-404P21.9, PARP4P3, FRG2KP, OR1H1P,
C3orf80, NUS1P2, RP11-403I13.4, IGKJ4, RP11-119F19.4, RP3-465N24.5, CDRT15, CATSPERZ, AC007389.1, RP11-65N13.6, UMOD, GOLGA8M, CTD-2313N18.7, AC144568.4, DUXAP8, ORM1, MYOT, TPBGL, RP11-848G14.2, IGKV3OR2-268, SLC25A24P1, CPO, PKD1L3, FAM91A3P, BMS1P21,
SYT14P1, RP11-192N10.2, HNRNPA1P7, IGKV1D-33, RP11-119D9.4, RPL29P23, LDHAL6B, ST3GAL1P1, SIGLEC6, KRT37, FAM90A12, ENPP7P4, FDPSP7, ZNF705EP, RP11-508N22.9, KCNK4, EIF4BP2, OR6F1, CACNA1S, NLRP3P1, IGHE, DRC11L, CALML3, TRGV4, ANKRD18CP,
RP11-402G3.5, RP1-172N19.1, PRR13P1, CTD-2575K13.6, KRT8P47, ZP3RP, CSPG4P13, TRGV5, AC093724.2, AC073464.7, SERTM2, UHRF2P1, RP11-104G3.2, RP11-402G3.3, C3orf85, RBMY2AP, RP13-210D15.9, CDRT15P1, AC055876.1, MAGEB17, NRN1L, TRGV3, RP13-228J13.10, FAM25G, FAM238A,
MT1CP, RP11-343C2.9, UBE2Q2P11, RP11-12A20.11, FGL1, AC012501.3, CAPN3, AC068279.3, VWFP1, MAL2, CYP2G1P, OR10AB1P, RP11-346M5.1, RP11-81A22.5, RP11-553K23.2, HSFY2, CEACAM20, AF001550.9, RP11-506K19.1, RP11-723O4.3, RP11-119J18.1, AKR1C8, RPL23AP51, GAPDHS, HSD3BP5,
RP11-613H2.1, RSU1P3, SPATA20P1, ZBTB32, PPP1R2, KRT8P46, BLID, TP53TG3D, DPYS, RP11-382B18.5, ENPP7P3, LRRC37A15P, HMGN2P27, RP11-474N8.9, FAM187B2P, RP11-440I14.4, CLCA3P, OR52H2P, PRAC2, SLC6A21P, RP13-210D15.4, BPIFB9P, RP11-123K3.4, OR2C3, CSPG4P11,
IFNWP19, RP11-454P7.3, YTHDF3, RP11-343C2.7, RP11-618P13.1, CTD-2007N20.1, RP1-172H20.4, HMGN2P35, MRPL35P3, AL365273.1, LILRA3, RP5-1065J22.4, VENTXP6, ABCB1, RNASE2, PPP1R2P2, IGKJ3, RP11-551L14.8, RNF126P1, HMGN2P20, CSPG4P5, GKN3P, RPSAP65, AC098826.5, CRP
